Organism: Homo sapiens
Source: Blood transcription modules (Li and others, 2014)

Genes (15):
EGR1, CCL2, IL6, PLAU, FOSL2, IFNG, MMP9, ATF3, FOS, MMP1, FOSL1, JUN, JUNB, CXCL8, FOSB

Module: AP-1 transcription factor network (M20)
